Organism: Homo sapiens
Source: Enrichr library Rummagene transcription factors
Set type: gene sets mined from supplementary tables of open-access papers
Resource: https://rummagene.com/

Genes (91):
- PLA2G5 (phospholipase A2 group V)
- VIT (vitrin)
- SNED1 (sushi, nidogen and EGF like domains 1)
- COLEC12 (collectin subfamily member 12)
- PLAGL1 (PLAG1 like zinc finger 1)
- COL6A3 (collagen type VI alpha 3 chain)
- SASH1 (SAM and SH3 domain containing 1)
- FBLN5 (fibulin 5)
- ECHDC2 (enoyl-CoA hydratase domain containing 2)
- TFPI (tissue factor pathway inhibitor)
- ROBO1 (roundabout guidance receptor 1)
- ARHGAP21 (Rho GTPase activating protein 21)
- COL4A1 (collagen type IV alpha 1 chain)
- COL4A3 (collagen type IV alpha 3 chain)
- FOXP2 (forkhead box P2)
- MAPK10 (mitogen-activated protein kinase 10)
- FMO2 (flavin containing dimethylaniline monoxygenase 2)
- COL6A1 (collagen type VI alpha 1 chain)
- MECOM (MDS1 and EVI1 complex locus)
- ADGRD1 (adhesion G protein-coupled receptor D1)
- CARMIL1 (capping protein regulator and myosin 1 linker 1)
- COL4A4 (collagen type IV alpha 4 chain)
- ACSM3 (acyl-CoA synthetase medium chain family member 3)
- ABCA8 (ATP binding cassette subfamily A member 8)
- CCDC80 (coiled-coil domain containing 80)
- UNC5C (unc-5 netrin receptor C)
- ARL15 (ARF like GTPase 15)
- PRR16 (proline rich 16)
- KCNT2 (potassium sodium-activated channel subfamily T member 2)
- ADAMTSL3 (ADAMTS like 3)
- SOX5 (SRY-box transcription factor 5)
- EBF1 (EBF transcription factor 1)
- SYNPO2 (synaptopodin 2)
- PREX2 (phosphatidylinositol-3,4,5-trisphosphate dependent Rac exchange factor 2)
- PID1 (phosphotyrosine interaction domain containing 1)
- LAMC1 (laminin subunit gamma 1)
- GSN (gelsolin)
- BNC2 (basonuclin zinc finger protein 2)
- NNMT (nicotinamide N-methyltransferase)
- LAMA2 (laminin subunit alpha 2)
- MEIS2 (Meis homeobox 2)
- PDGFD (platelet derived growth factor D)
- ITM2B (integral membrane protein 2B)
- BICC1 (BicC family RNA binding protein 1)
- MAMDC2 (MAM domain containing 2)
- SPARCL1 (SPARC like 1)
- SOBP (sine oculis binding protein homolog)
- THUMPD1 (THUMP domain 1 NAT10 acetyltransferase adaptor)
- CBLB (Cbl proto-oncogene B)
- FBN1 (fibrillin 1)
- ABCA6 (ATP binding cassette subfamily A member 6)
- MGP (matrix Gla protein)
- LAMB1 (laminin subunit beta 1)
- CFH (complement factor H)
- MTUS1 (microtubule associated scaffold protein 1)
- CST3 (cystatin C)
- ACSM1 (acyl-CoA synthetase medium chain family member 1)
- TSHZ2 (teashirt zinc finger homeobox 2)
- RHOBTB3 (Rho related BTB domain containing 3)
- SPOCK1 (SPARC (osteonectin), cwcv and kazal like domains proteoglycan 1)
- CFD (complement factor D)
- VIM (vimentin)
- RORA (RAR related orphan receptor A)
- ABCA9 (ATP binding cassette subfamily A member 9)
- ARHGAP10 (Rho GTPase activating protein 10)
- NID1 (nidogen 1)
- COL1A2 (collagen type I alpha 2 chain)
- MFAP5 (microfibril associated protein 5)
- IGFBP7 (insulin like growth factor binding protein 7)
- ZFPM2 (zinc finger protein, FOG family member 2)
- DIAPH2 (diaphanous related formin 2)
- LTBP1 (latent transforming growth factor beta binding protein 1)
- TBX20 (T-box transcription factor 20)
- DCLK1 (doublecortin like kinase 1)
- EPHA3 (EPH receptor A3)
- PCSK6 (proprotein convertase subtilisin/kexin type 6)
- SVEP1 (sushi, von Willebrand factor type A, EGF and pentraxin domain containing 1)
- GRK5 (G protein-coupled receptor kinase 5)
- PRKG1 (protein kinase cGMP-dependent 1)
- FBXL7 (F-box and leucine rich repeat protein 7)
- C7 (complement C7)
- ABI3BP (ABI family member 3 binding protein)
- EGFR (epidermal growth factor receptor)
- AFF3 (ALF transcription elongation factor 3)
- DCN (decorin)
- EBF2 (EBF transcription factor 2)
- SLC9A9 (solute carrier family 9 member A9)
- COL6A2 (collagen type VI alpha 2 chain)
- MGST1 (microsomal glutathione S-transferase 1)
- LHFPL6 (LHFPL tetraspan subfamily member 6)
- TGFBR3 (transforming growth factor beta receptor 3)

Gene set: PMC9528698-NIHMS1835045-supplement-Supp Table 53.xlsx-Sheet1-NC2 Gene Symbol DR1
Study: PMC9528698
